DLIT_147, allen brain
Homo sapiens, Human Reference Atlas ASCT+B tables

Located in: gray matter of forebrain
Organ: allen brain
References: Siletti, Kimberly et al. 2022. "Transcriptomic diversity of cell types across the adult human brain." bioRxiv. https://doi.org/10.1101/2022.10.12.511898; https://doi.org/10.1101/2022.10.12.511898

Gene markers (2):
- CCN4 (cellular communication network factor 4)
- RP4-809F18.1
